# B lymphocytopenia

Organism: Homo sapiens
Source: DisGeNET, all sources
Class: Finding

Score 0.1 to 0.3 (13):
ADA, GFI1, IGHM, JAK3, NBN, RAG1, RAG2, STAT1, TCF3, IKZF1, ICOS, NHEJ1, DOCK8

UMLS: C1855067
